Organism: Danio rerio
Source: Gene Ontology annotations
Aspect: molecular function
Evidence codes: IBA biological aspect of ancestor; IEA electronic annotation

Genes annotated directly (1):
- sirt5 (sirtuin 5): enables, IBA; IEA

GO term: protein-glutaryllysine deglutarylase activity
Catalysis of the reaction: N(6)-glutaryl-L-lysyl-[protein] + NAD+ + H2O = 2''-O-glutaryl-ADP-D-ribose + nicotinamide + L-lysyl-[protein].
Identifier: GO:0061697
Parent terms: is a NAD-dependent protein lysine deacylase activity
